Organism: Homo sapiens
Source: GenCC gene-disease validity submissions

Genes (1):
- SLC39A5 (solute carrier family 39 member 5): limited (autosomal dominant, Labcorp Genetics (formerly Invitae)) PMID:24303081 PMID:24891338; moderate (autosomal dominant, PanelApp Australia) PMID:24891338 PMID:31560770; strong (autosomal dominant, G2P) PMID:24891338 PMID:28442722

Disease: myopia 24, autosomal dominant
Identifier: MONDO:0014411
